Organism: Homo sapiens
Source: Harmonizome dataset DisGeNET Gene-Disease Associations
Set type: disease
Association: gene-disease associations curated from genetic association studies
Measurement: genetic association by data aggregation from genome-wide association and other genetic association studies

Genes (41):
- ABCB1 (ATP binding cassette subfamily B member 1)
- ABCG2 (ATP binding cassette subfamily G member 2 (JR blood group))
- ABL1 (ABL proto-oncogene 1, non-receptor tyrosine kinase)
- ATM (ATM serine/threonine kinase)
- BPTF (bromodomain PHD finger transcription factor)
- CBFA2T3 (CBFA2/RUNX1 partner transcriptional co-repressor 3)
- CCDC28A (coiled-coil domain containing 28A)
- CCR7 (C-C motif chemokine receptor 7)
- CD38 (CD38 molecule)
- CLEC10A (C-type lectin domain containing 10A)
- CSF1R (colony stimulating factor 1 receptor)
- ESPL1 (extra spindle pole bodies like 1, separase)
- ETV6 (ETS variant transcription factor 6)
- EVPL (envoplakin)
- FXR2 (FMR1 autosomal homolog 2)
- GATA1 (GATA binding protein 1)
- GLIS2 (GLIS family zinc finger 2)
- GP1BA (glycoprotein Ib platelet subunit alpha)
- IL1A (interleukin 1 alpha)
- IL1B (interleukin 1 beta)
- ISCU (iron-sulfur cluster assembly enzyme)
- ITGAL (integrin subunit alpha L)
- JAK3 (Janus kinase 3)
- KDM5A (lysine demethylase 5A)
- KMT2A (lysine methyltransferase 2A)
- MAL (mal, T cell differentiation protein (MAL blood group))
- MECOM (MDS1 and EVI1 complex locus)
- MLLT10 (MLLT10 histone lysine methyltransferase DOT1L cofactor)
- MNX1 (motor neuron and pancreas homeobox 1)
- MPO (myeloperoxidase)
- MRTFA (myocardin related transcription factor A)
- NRAS (NRAS proto-oncogene, GTPase)
- NUP98 (nucleoporin 98 and 96 precursor)
- PDGFB (platelet derived growth factor subunit B)
- RBM15 (RNA binding motif protein 15)
- RBM6 (RNA binding motif protein 6)
- RBPJ (recombination signal binding protein for immunoglobulin kappa J region)
- RUNX1 (RUNX family transcription factor 1)
- SRF (serum response factor)
- TBC1D9 (TBC1 domain family member 9)
- TP53 (tumor protein p53)

Set: Childhood Acute Megakaryoblastic Leukemia
Link: https://www.disgenet.org/browser/0/1/0/C0279650
